Organism: Xenopus laevis
Source: Xenbase phenotype annotations

Genes whose perturbation gives this phenotype (1):
- spry2.L (sprouty RTK signaling antagonist 2 L homeolog): mRNA injection PMID:32792568

Phenotype: decreased MAP kinase activity
Abnormally reduced functionality of MAP kinase activity.
Identifier: XPO:0131695
